# Waisman syndrome

Organism: Xenopus tropicalis
Source: Alliance of Genome Resources disease annotations
Evidence codes: IEA electronic annotation

A syndrome characterized by delayed psychomotor development, impaired intellectual development, and early-onset Parkinson disease that has material basis in hemizygous or homozygous mutation in the RAB39B gene on chromosome Xq28.

Associated genes (1):
- rab39b (RAB39B, member RAS oncogene family): implicated via orthology, IEA based on RAB39B (Hsa)

Identifier: DOID:0111781
Synonyms: basal ganglia disorder with mental retardation; Basal Ganglion Disorder With Mental Retardation; BGMR; early-onset parkinsonism-intellectual disability syndrome; early onset parkinsonism with mental retardation; Laxova Brown Hogan syndrome
Parent terms: is a early-onset Parkinson's disease; is a X-linked recessive disease; is a intellectual disability; is a syndrome; is a basal ganglia disease
